Organism: Mus musculus
Source: RegNetwork

Targets (3):
Chd7, Gli2, Sox2

Regulator: Tulp3 (TUB like protein 3)
